Cell type: Macrophage, Serum, Cholangiocarcinoma
Species: Homo sapiens
Database: CellMarker 2.0
Cell Ontology: CL:0000235
Papers: Cholangiocarcinoma stem-like subset shapes tumor-initiating niche by educating associated macrophages. Journal of hepatology 2016 (PMID 27593106)
Tissue: Serum
Condition: Cholangiocarcinoma

Marker genes (3):
- CD68 (CD68 molecule): experiment (PMID 27593106)
- CSF1R (colony stimulating factor 1 receptor): reported as CD115; experiment (PMID 27593106)
- MRC1 (mannose receptor C-type 1): reported as CD206; experiment (PMID 27593106)
